Organism: Mus musculus
Source: Alliance of Genome Resources disease annotations
Evidence codes: IEA electronic annotation

Associated genes (1):
- Ptdss1 (phosphatidylserine synthase 1): implicated via orthology, IEA based on PTDSS1 (Hsa)

Disease: Lenz-Majewski hyperostotic dwarfism
A syndrome characterized by intellectual disability, sclerosing bone dysplasia, distinct craniofacial, dental, cutaneous and distal-limb anomalies that has material basis in heterozygous mutation in the PTDSS1 gene on chromosome 8q22.1.
Identifier: DOID:0111507
Synonyms: delayed closure of fontanel, proximal symphalangism, prominent cutaneous veins,mental retardation, and progressive skeletal sclerosis; Lenz-Majewski hyperostosis syndrome; Lenz-Majewski syndrome; LMHD; multiple congenital anomalies, mental retardation, and progressive skeletal sclerosis; PTDSS1-RELATED CONDITION
Parent terms: is a autosomal dominant disease; is a bone development disease; is a intellectual disability; is a syndrome; is a Multiple Abnormalities
